negative regulation of TORC1 signaling
Candida albicans SC5314, Gene Ontology annotations

Any process that stops, prevents or reduces the frequency, rate or extent of TORC1 signaling.

Identifier: GO:1904262
Synonyms: down regulation of TORC1 signal transduction; down regulation of TORC1 signaling; down-regulation of TORC1 signal transduction; down-regulation of TORC1 signaling; downregulation of TORC1 signal transduction; downregulation of TORC1 signaling
Parent terms: is a negative regulation of TOR signaling; is a regulation of TORC1 signaling
Regulates: negatively regulates TORC1 signaling
Aspect: biological process
Evidence codes: IBA biological aspect of ancestor; IEA electronic annotation

Genes annotated directly: acts upstream of or within, IEA (6):
- GCN2 (serine/threonine-protein kinase)
- CAALFM_C104780CA (uncharacterized protein)
- CAALFM_CR01130WA (uncharacterized protein)
- GCN3 (translation initiation factor eIF2B subunit alpha)
- SNF1 (AMP-activated serine/threonine-protein kinase catalytic subunit)
- CAALFM_C702090CA (uncharacterized protein)

Genes annotated directly: involved in, IBA (4):
TSC2 IML1 CAALFM_CR08680CA NPR2
